# autosomal dominant intellectual developmental disorder 45

Organism: Rattus norvegicus
Source: Rat Genome Database disease ontology annotations
Evidence codes: ISO sequence orthology

An autosomal dominant intellectual developmental disorder that has material basis in heterozygous mutation in the CIC gene on chromosome 19q13.

Genes annotated directly (1):
- Cic (capicua transcriptional repressor): ISO from OMIM; ISO from ClinVar PMID:25741868

Identifier: DOID:0080236
Synonyms: autosomal dominant mental retardation 45; CIC-RELATED CONDITION; INTELLECTUAL DISABILITY, AUTOSOMAL DOMINANT 45; MRD45
Parent terms: is a autosomal dominant intellectual developmental disorder
